Organism: Schizosaccharomyces pombe
Source: Gene Ontology annotations
Aspect: molecular function
Evidence codes: IBA biological aspect of ancestor

Genes annotated directly (2):
- frp2: enables, IBA
- frp1: enables, IBA

GO term: ferric-chelate reductase activity
Catalysis of the reaction: 2 Fe3+-chelate + electron donor = 2 Fe2+-chelate + electron acceptor.
Identifier: GO:0000293
Synonyms: ferric chelate reductase activity; iron chelate reductase activity
Parent terms: is a ferric iron reductase activity
Child terms with annotated genes: ferric-chelate reductase (NADPH) activity (2)
